Organism: Homo sapiens
Source: Harmonizome dataset NURSA Protein-Protein Interactions
Set type: interacting protein
Association: protein-protein associations by co-occurrence of proteins in complexes recovered using IP-MS
Measurement: protein complex by immuno-precipitation followed by mass spectrometry

Genes (4):
PRMT8, TERF2IP, WDR19, UBAP2L

Set: PRMT1
protein arginine methyltransferase 1. This gene encodes a member of the protein arginine N-methyltransferase (PRMT) family. Post-translational modification of target proteins by PRMTs plays an important regulatory role in many biological processes, whereby PRMTs methylate arginine residues by transferring methyl groups from S-adenosyl-L-methionine to terminal guanidino nitrogen atoms. The encoded protein is a type I PRMT and is responsible for the majority of cellular arginine methylation activity. Increased expression of this gene may play a role in many types of cancer. Alternatively spliced transcript variants encoding multiple isoforms have been observed for this gene, and a pseudogene of this gene is located on the long arm of chromosome 5. [provided by RefSeq, Dec 2011] (NCBI Entrez Gene Database, 3276)
Link: http://www.ncbi.nlm.nih.gov/gene/3276
